negative regulation of proteasomal ubiquitin-dependent protein catabolic process
Candidozyma auris, Gene Ontology annotations

Any process that stops, prevents, or reduces the frequency, rate or extent of the breakdown of a protein or peptide by hydrolysis of its peptide bonds, initiated by the covalent attachment of ubiquitin, and mediated by the proteasome.

Identifier: GO:0032435
Synonyms: down regulation of proteasomal ubiquitin-dependent protein catabolic process; down-regulation of proteasomal ubiquitin-dependent protein catabolic process; downregulation of proteasomal ubiquitin-dependent protein catabolic process
Parent terms: is a regulation of proteasomal ubiquitin-dependent protein catabolic process; is a negative regulation of proteasomal protein catabolic process; is a negative regulation of ubiquitin-dependent protein catabolic process
Regulates: negatively regulates proteasome-mediated ubiquitin-dependent protein catabolic process
Child terms with annotated genes: negative regulation of anaphase-promoting complex-dependent catabolic process (1)
Aspect: biological process
Evidence codes: IEA electronic annotation

Genes annotated directly (1):
- B9J08_003535: acts upstream of or within, IEA

Further genes annotated to more specific terms (1):
- B9J08_002497
